TG(16:0/24:1(15Z)/22:5(7Z,10Z,13Z,16Z,19Z))
Homo sapiens, Harmonizome dataset HMDB Metabolites of Enzymes

Link: http://www.hmdb.ca/metabolites/HMDB44246
Set type: metabolite
Association: protein-metabolite associations by manual literature curation
Measurement: association by literature curation

Genes (34):
- PNPLA3 (patatin like domain 3, 1-acylglycerol-3-phosphate O-acyltransferase)
- MGLL (monoglyceride lipase)
- MOGAT3 (monoacylglycerol O-acyltransferase 3)
- MOGAT2 (monoacylglycerol O-acyltransferase 2)
- CEL (carboxyl ester lipase)
- PNLIP (pancreatic lipase)
- APOA4 (apolipoprotein A4)
- LIPG (lipase G, endothelial type)
- LIPC (lipase C, hepatic type)
- CES1 (carboxylesterase 1)
- DGAT1 (diacylglycerol O-acyltransferase 1)
- CPT1A (carnitine palmitoyltransferase 1A)
- CD36 (CD36 molecule (CD36 blood group))
- PNLIPRP1 (pancreatic lipase related protein 1)
- P4HB (prolyl 4-hydroxylase subunit beta)
- MOGAT1 (monoacylglycerol O-acyltransferase 1)
- LIPF (lipase F, gastric type)
- LIPE (lipase E, hormone sensitive type)
- SLC27A1 (solute carrier family 27 member 1)
- PLB1 (phospholipase B1)
- PNPLA4 (patatin like domain 4, phospholipase and triacylglycerol lipase)
- DGAT2 (diacylglycerol O-acyltransferase 2)
- APOA1 (apolipoprotein A1)
- CETP (cholesteryl ester transfer protein)
- CPT2 (carnitine palmitoyltransferase 2)
- PNLIPRP2 (pancreatic lipase related protein 2 (gene/pseudogene))
- APOE (apolipoprotein E)
- CPT1B (carnitine palmitoyltransferase 1B)
- LIPA (lipase A, lysosomal acid type)
- LPL (lipoprotein lipase)
- APOC3 (apolipoprotein C3)
- MTTP (microsomal triglyceride transfer protein)
- APOA5 (apolipoprotein A5)
- APOB (apolipoprotein B)
